# External Encapsulating Structure Organization (GO:0045229)

Organism: Homo sapiens
Source: Enrichr library GO Biological Process 2026
Set type: genes annotated to a Gene Ontology biological process
Resource: http://www.geneontology.org/

Genes (111):
ADAMTS1 ADAMTS10 ADAMTS12 ADAMTS13 ADAMTS14 ADAMTS15 ADAMTS16 ADAMTS17 ADAMTS18 ADAMTS19 ADAMTS2 ADAMTS20 ADAMTS3 ADAMTS4 ADAMTS5 ADAMTS6 ADAMTS7 ADAMTS8 ADAMTS9 ADAMTSL2 ADAMTSL4 APLP1 APP ATP7A CCDC80
COL10A1 COL13A1 COL14A1 COL15A1 COL16A1 COL17A1 COL18A1 COL19A1 COL22A1 COL23A1 COL24A1 COL27A1 COL4A1 COL4A2 COL4A3 COL4A5 COL4A6 COL6A5 COL6A6 COL7A1 COL8A1 COL8A2 COL9A1 COL9A2 COL9A3
COLEC12 COLQ DAG1 DMP1 ECM2 FURIN GFOD2 HPSE2 HRNR IBSP ITGA2 ITGB1 MANSC4 MARCO MATN1 MATN2 MATN3 MATN4 MIA MMP1 MMP10 MMP11 MMP12 MMP13 MMP14
MMP15 MMP16 MMP17 MMP19 MMP2 MMP20 MMP21 MMP23B MMP24 MMP25 MMP26 MMP27 MMP28 MMP3 MMP7 MMP8 MMP9 NDNF NF1 NPNT OTOL1 POSTN PXDN RECK SLC39A8
SMOC1 SMOC2 SPINK5 SPINT1 SPOCK2 ST7 TGFBI TGM1 TGM2 THSD4 VIT
